PEAR1 (Homo sapiens): relations recorded in curated interaction databases

PEAR1 interacts with ACTA2 (BioGRID) [PMID 33961781]; EFR3A (BioGRID) [PMID 33961781]; KRTAP4-5 (IntAct/BioGRID) [PMID 32296183]; MXI1 (IntAct/BioGRID) [PMID 32296183]; NUFIP2 (IntAct/BioGRID) [PMID 32296183]; RAB11A (BioGRID) [PMID 37232246]; RAB25 (BioGRID) [PMID 37232246]; SYK (BioGRID) [PMID 22993420]; YES1 (IntAct) [PMID 35044719]; ZAP70 (BioGRID) [PMID 22993420].